# Camptosynpolydactyly, complex

Organism: Homo sapiens
Source: GenCC gene-disease validity submissions

Genes (1):
- BHLHA9 (basic helix-loop-helix family member a9): limited (autosomal recessive, Labcorp Genetics (formerly Invitae)) PMID:27041388

Identifier: MONDO:0011853
